microRNA set: HOXC-AS2
Species: Homo sapiens
Database: miEAA, NPInter mature

microRNAs (14):
- hsa-miR-1298-5p
- hsa-miR-1306-3p
- hsa-miR-133b
- hsa-miR-181b-3p
- hsa-miR-296-3p
- hsa-miR-30b-3p
- hsa-miR-30d-3p
- hsa-miR-30e-3p
- hsa-miR-330-3p
- hsa-miR-367-3p
- hsa-miR-409-5p
- hsa-miR-423-5p
- hsa-miR-670-5p
- hsa-miR-874-3p
